GO term: glomerulus vasculature development
Species: Rattus norvegicus
Database: Gene Ontology annotations
Description: The biological process whose specific outcome is the progression of a glomerulus vasculature from an initial condition to its mature state. This process begins with the formation of the glomerulus vasculature and ends with the mature structure. The glomerulus vasculature is composed of the tubule structures that carry blood or lymph in the glomerulus.
Identifier: GO:0072012
Parent terms: is a blood vessel development; is a kidney vasculature development; part of glomerulus development
Child terms with annotated genes: glomerular endothelium development (6); glomerulus vasculature morphogenesis (6); glomerular mesangium development (8); metanephric glomerulus vasculature development (7)
Aspect: biological process
Evidence codes: IEA electronic annotation; IMP mutant phenotype; ISO sequence orthology

Genes annotated directly (3):
- Angpt2 (angiopoietin 2): involved in, IMP PMID:20056745
- Angpt1 (angiopoietin 1): acts upstream of or within, ISO | involved in, IMP PMID:20056745; IEA
- Hes1 (hes family bHLH transcription factor 1): involved in, IEA; ISO

Further genes annotated to more specific terms (18):
Acta2, Aqp1, Bmp4, Cd34, Edn1, Ednra, Egr1, Foxc2, Gpr4, Notch1, Notch2, Notch3, Osr1, Pdgfb, Pdgfra, Pdgfrb, Pecam1, Tcf21
